GO Molecular Function Annotations 2015
Organism: Homo sapiens
Source: Harmonizome

putrescine transmembrane transporter activity: AZIN2, OAZ3
  Catalysis of the transfer of putrescine from one side of the membrane to the other. Putrescine is 1,4-diaminobutane, the polyamine formed by decarboxylation of ornithine and the metabolic precursor of spermidine and spermine. (Gene Ontology, GO_0015489)
trans-l-3-hydroxyproline dehydratase activity: L3HYPDH
  Catalysis of the reaction: trans-L-3-hydroxyproline = 1-pyrroline-2-carboxylate + H(2)O + H(+). (Gene Ontology, GO_0050346)
chloride ion binding: ACE, AMY2A, CTSC, NLGN4X, SLC22A6
  Interacting selectively and non-covalently with chloride ions (Cl-). (Gene Ontology, GO_0031404)
fatty-acyl-coa synthase activity: ACSM4
  Catalysis of the reaction: acetyl-CoA + n malonyl-CoA + 2n NADH + 2n NADPH + 4n H+ = a long-chain acyl-CoA + n CoA + n CO2 + 2n NAD+ + 2n NADP+. (Gene Ontology, GO_0004321)
v1a vasopressin receptor binding: AVP, AVPR1A
  Interacting selectively and non-covalently with a V1A vasopressin receptor. (Gene Ontology, GO_0031894)
monosialoganglioside sialyltransferase activity: ST3GAL4
  Catalysis of the reaction: D-galactosyl-N-acetyl-D-galactosaminyl-(N-acetylneuraminyl)-D-galactosyl-D-glucosylceramide + CMP-N-acetylneuraminate = N-acetylneuraminyl-D-galactosyl-N-acetyl-D-galactosaminyl-(N-acetylneuraminyl)-D-galactosyl-D-glucosylceramide + CMP. (Gene Ontology, GO_0047288)
ceramide transporter activity: CERT1, CPTP
  Enables the directed movement of ceramides into, out of or within a cell, or between cells. Ceramides are a class of lipid composed of sphingosine linked to a fatty acid. (Gene Ontology, GO_0035620)
peroxisome matrix targeting signal-1 binding: PEX5, PEX5L
  Interacting selectively and non-covalently with a type 1 peroxisome targeting signal, a tripeptide with the consensus sequence (S/A/C)-(K/R/H)-L. (Gene Ontology, GO_0005052)
dephospho-coa kinase activity: COASY, DCAKD
  Catalysis of the reaction: 3'-dephospho-CoA + ATP = ADP + CoA + 2 H(+). (Gene Ontology, GO_0004140)
quinone cofactor methyltransferase activity: COQ3
  Catalysis of the transfer of a methyl group from S-adenosylmethionine during the synthesis of quinone cofactors such as ubiquinone (coenzyme Q), menaquinone (vitamin K2), plastoquinone and phylloquinone (vitamin K1). (Gene Ontology, GO_0030580)
cobalt ion transmembrane transporter activity: SLC11A2
  Catalysis of the transfer of cobalt (Co) ions from one side of a membrane to the other. (Gene Ontology, GO_0015087)
inositol hexakisphosphate 3-kinase activity: IP6K1, IP6K2, IP6K3, PPIP5K1, PPIP5K2
  Catalysis of the reaction: ATP + 1D-myo-inositol hexakisphosphate = ADP + 3-diphospho-1D-myo-inositol (1,2,4,5,6)pentakisphosphate. (Gene Ontology, GO_0052724)
alpha-tocopherol omega-hydroxylase activity: CYP4F2, CYP4F3
  Catalysis of the reaction: alpha-tocopherol + O2 + NADPH + H+ = 13'-hydroxy-alpha-tocopherol + NADP+ + H2O . (Gene Ontology, GO_0052871)
fatty acid alpha-hydroxylase activity: FA2H
  Catalysis of the conversion of a fatty acid to an alpha-hydroxylated fatty acid. A hydroxyl group is added to the second carbon, counted from the carboxyl end, of a fatty acid chain. (Gene Ontology, GO_0080132)
atg12 transferase activity: ATG10, ATG3
  Catalysis of the transfer of ATG12 from one protein to another via the reaction X-ATG12 + Y --> Y-ATG12 + X, where both X-ATG12 and Y-ATG12 are covalent linkages. (Gene Ontology, GO_0019777)
microsatellite binding: HEY1, HEY2, HEYL
  Interacting selectively and non-covalently with a microsatellite, a repeat_region in DNA containing repeat units (2 to 4 base pairs) that is repeated multiple times in tandem. (Gene Ontology, GO_0035939)
thiamine uptake transmembrane transporter activity: SLC19A2, SLC19A3, TSPAN1
  Catalysis of the transfer of thiamine from the outside of a cell to the inside across a membrane. (Gene Ontology, GO_0015403)
glucoside transmembrane transporter activity: SLC50A1
  Catalysis of the transfer of glucosides from one side of the membrane to the other. Glucosides are glycosides in which the sugar group is a glucose residue. (Gene Ontology, GO_0042947)
d-erythro-sphingosine kinase activity: SPHK1, SPHK2
  Catalysis of the reaction: sphingosine + ATP = sphingosine 1-phosphate + ADP. (Gene Ontology, GO_0017050)
parathyroid hormone receptor binding: PTH
  Interacting selectively and non-covalently with a parathyroid hormone receptor. (Gene Ontology, GO_0031856)
xenobiotic transporter activity: ABCB1, ABCB4, ABCG2, SLC2A1
  Enables the directed movement of a xenobiotic, a compound foreign to living organisms, into, out of or within a cell, or between cells. (Gene Ontology, GO_0042910)
dna demethylase activity: ALKBH2, ALKBH3, FTO
  Catalysis of the removal of a methyl group from one or more nucleosides within a DNA molecule. (Gene Ontology, GO_0035514)
inositol pentakisphosphate phosphatase activity: ITPK1
  Catalysis of the reaction: myo-inositol pentakisphosphate + H2O = myo-inositol tetrakisphosphate + phosphate. (Gene Ontology, GO_0052827)
ubiquitinated histone binding: USP15
  Interacting selectively and non-covalently with a histone protein in which a residue has been modified by ubiquitination. Histones are any of a group of water-soluble proteins found in association with the DNA of plant and animal chromosomes. (Gene Ontology, GO_0061649)
benzaldehyde dehydrogenase activity: ADH4
  Catalysis of the reaction: benzaldehyde + NAD(P)+ + H2O = benzoate + NAD(P)H + H+. (Gene Ontology, GO_0019115)
bile acid-exporting atpase activity: ABCB11
  Catalysis of the transfer of a solute or solutes from one side of a membrane to the other according to the reaction: bile acid(in) + ATP + H2O -> bile acid(out) + ADP + phosphate. (Gene Ontology, GO_0015432)
udp-sugar diphosphatase activity: NUDT14
  Catalysis of the reaction: UDP-sugar + H2O = UMP + sugar 1-phosphate. (Gene Ontology, GO_0008768)
udp-glucose 6-dehydrogenase activity: UGDH
  Catalysis of the reaction: H(2)O + 2 NAD(+) + UDP-alpha-D-glucose = 3 H(+) + 2 NADH + UDP-alpha-D-glucuronate. (Gene Ontology, GO_0003979)
farnesyltranstransferase activity: COX10, FDFT1, GGPS1
  Catalysis of the reaction: 2-trans,6-trans-farnesyl diphosphate + isopentenyl diphosphate = diphosphate + geranylgeranyl diphosphate. (Gene Ontology, GO_0004311)
ccr7 chemokine receptor binding: CCL19, CCL21
  Interacting selectively and non-covalently with a CCR7 chemokine receptor. (Gene Ontology, GO_0031732)
